# GOBP_NEGATIVE_REGULATION_OF_IMMATURE_T_CELL_PROLIFERATION

Organism: Mus musculus
Source: MSigDB 2026.2.Mm, GO biological process

negative regulation of immature T cell proliferation

Members (6):
- Gnrh1 (gonadotropin releasing hormone 1)
- Tmem131l (transmembrane 131 like)
- Bmp4 (bone morphogenetic protein 4)
- Erbb2 (erb-b2 receptor tyrosine kinase 2)
- Ihh (Indian hedgehog)
- Cdkn2a (cyclin dependent kinase inhibitor 2A)

Exact source: GO:0033087
